Organism: Mus musculus
Source: CellMarker 2.0 (part 1 of 2)
Tissue: Brain
Condition: normal

Marker genes (611):
- 1600029O15Rik: single-cell sequencing (PMID 30078709)
- 1700001K19Rik: single-cell sequencing (PMID 30078709)
- 1700006F04Rik: single-cell sequencing (PMID 30078709)
- 2900026A02Rik: single-cell sequencing (PMID 30078709)
- 4930480K15Rik (RIKEN cDNA 4930480K15 gene): single-cell sequencing (PMID 30078709)
- 9430038I01Rik: single-cell sequencing (PMID 30078709)
- 9430091E24Rik: single-cell sequencing (PMID 30078709)
- A430035B10Rik: single-cell sequencing (PMID 30078709)
- A930011G23Rik: single-cell sequencing (PMID 30078709)
- Abcb1a (ATP-binding cassette, sub-family B member 1A): single-cell sequencing (PMID 30078709)
- Abhd2: single-cell sequencing (PMID 30078709)
- Abhd4: single-cell sequencing (PMID 30078709)
- Acadl: single-cell sequencing (PMID 30078709)
- Actn2 (actinin alpha 2): single-cell sequencing (PMID 30078709)
- Acvr2a: single-cell sequencing (PMID 30078709)
- Adam17: single-cell sequencing (PMID 30078709)
- Adam19 (ADAM metallopeptidase domain 19): single-cell sequencing (PMID 30078709)
- Adamtsl5: single-cell sequencing (PMID 30078709)
- Adarb2: single-cell sequencing (PMID 30078709)
- Adcy2: single-cell sequencing (PMID 30078709)
- Adgrb1: single-cell sequencing (PMID 30078709)
- Adm: single-cell sequencing (PMID 30078709)
- Aff3: single-cell sequencing (PMID 30078709)
- Agpat3: single-cell sequencing (PMID 30078709)
- Agpat4: single-cell sequencing (PMID 30078709)
- Agtrap: single-cell sequencing (PMID 30078709)
- AI413582: single-cell sequencing (PMID 30078709)
- Akap13: single-cell sequencing (PMID 30078709)
- Akap19: single-cell sequencing (PMID 30078709)
- Alcam: single-cell sequencing (PMID 30078709)
- Aldoart2: single-cell sequencing (PMID 30078709)
- Alkbh1: single-cell sequencing (PMID 30078709)
- Alkbh2: single-cell sequencing (PMID 30078709)
- Ano2 (anoctamin 2): single-cell sequencing (PMID 30078709)
- Antxr2: single-cell sequencing (PMID 30078709)
- Apaf1: single-cell sequencing (PMID 30078709)
- Apobec1: single-cell sequencing (PMID 30078709)
- Arap2: single-cell sequencing (PMID 30078709)
- Arhgap27: single-cell sequencing (PMID 30078709)
- Arhgap27os3: single-cell sequencing (PMID 30078709)
- Arhgap36: single-cell sequencing (PMID 30078709)
- Arhgap39: single-cell sequencing (PMID 30078709)
- Arhgef28: single-cell sequencing (PMID 30078709)
- Arnt2: single-cell sequencing (PMID 30078709)
- Arpc5: single-cell sequencing (PMID 30078709)
- Asap3: single-cell sequencing (PMID 30078709)
- Asb1: single-cell sequencing (PMID 30078709)
- Ascl2: single-cell sequencing (PMID 30078709)
- Asl: single-cell sequencing (PMID 30078709)
- Asphd2: single-cell sequencing (PMID 30078709)
- Ass1: single-cell sequencing (PMID 30078709)
- Astn2: single-cell sequencing (PMID 30078709)
- Atg16l2: single-cell sequencing (PMID 30078709)
- Atp10d: single-cell sequencing (PMID 30078709)
- Atp2b4: single-cell sequencing (PMID 30078709)
- B230216N24Rik: single-cell sequencing (PMID 30078709)
- Baalc: single-cell sequencing (PMID 30078709)
- Bean1: single-cell sequencing (PMID 30078709)
- Bex1: single-cell sequencing (PMID 30078709)
- Bex4: single-cell sequencing (PMID 30078709)
- Bgn: single-cell sequencing (PMID 30078709)
- Bmp7: single-cell sequencing (PMID 30078709)
- Bmpr1a: single-cell sequencing (PMID 30078709)
- Cabin1: single-cell sequencing (PMID 30078709)
- Cachd1: single-cell sequencing (PMID 30078709)
- Cacna1e: single-cell sequencing (PMID 30078709)
- Cacna2d1: single-cell sequencing (PMID 30078709)
- Cacna2d2: single-cell sequencing (PMID 30078709)
- Cacng5: single-cell sequencing (PMID 30078709)
- Camk1g: single-cell sequencing (PMID 30078709)
- Capn5: single-cell sequencing (PMID 30078709)
- Castor1 (cytosolic arginine sensor for mTORC1 subunit 1): reported as Gatsl3; single-cell sequencing (PMID 30078709)
- Cblb: single-cell sequencing (PMID 30078709)
- Cbx4: single-cell sequencing (PMID 30078709)
- Ccdc112: single-cell sequencing (PMID 30078709)
- Ccdc167: single-cell sequencing (PMID 30078709)
- Ccdc22: single-cell sequencing (PMID 30078709)
- Ccdc28b: single-cell sequencing (PMID 30078709)
- Ccdc77: single-cell sequencing (PMID 30078709)
- Cd200: single-cell sequencing (PMID 30078709)
- Cd47: single-cell sequencing (PMID 30078709)
- Cd63 (CD63 antigen): single-cell sequencing (PMID 30078709)
- Cd74: single-cell sequencing (PMID 30078709)
- Ces2g: single-cell sequencing (PMID 30078709)
- Cflar: single-cell sequencing (PMID 30078709)
- Chd3: single-cell sequencing (PMID 30078709)
- Chmp1a (charged multivesicular body protein 1A): single-cell sequencing (PMID 30078709)
- Chn2: single-cell sequencing (PMID 30078709)
- Chtop: single-cell sequencing (PMID 30078709)
- Cilp: single-cell sequencing (PMID 30078709)
- Cimip4: single-cell sequencing (PMID 30078709)
- Ckap4: single-cell sequencing (PMID 30078709)
- Clcn1 (chloride channel, voltage-sensitive 1): single-cell sequencing (PMID 30078709)
- Cldn9: single-cell sequencing (PMID 30078709)
- Clic1: single-cell sequencing (PMID 30078709)
- Clint1: single-cell sequencing (PMID 30078709)
- Cmtm4: single-cell sequencing (PMID 30078709)
- Cnksr2: single-cell sequencing (PMID 30078709)
- Cnot8: single-cell sequencing (PMID 30078709)
- Cntnap5b: single-cell sequencing (PMID 30078709)
- Col28a1: single-cell sequencing (PMID 30078709)
- Commd7: single-cell sequencing (PMID 30078709)
- Cpne1: single-cell sequencing (PMID 30078709)
- Cpne8: single-cell sequencing (PMID 30078709)
- Cpsf3: single-cell sequencing (PMID 30078709)
- Crabp1: single-cell sequencing (PMID 30078709)
- Crip2: single-cell sequencing (PMID 30078709)
- Crispld1: single-cell sequencing (PMID 30078709)
- Crtac1: single-cell sequencing (PMID 30078709)
- Csf1r: single-cell sequencing (PMID 30078709)
- Csrp1: single-cell sequencing (PMID 30078709)
- Ctc1: single-cell sequencing (PMID 30078709)
- Cthrc1: single-cell sequencing (PMID 30078709)
- Ctnna1: single-cell sequencing (PMID 30078709)
- Cux2: single-cell sequencing (PMID 30078709)
- Cwc22: single-cell sequencing (PMID 30078709)
- Cyb5a: single-cell sequencing (PMID 30078709)
- Cyp39a1: single-cell sequencing (PMID 30078709)
- D030028A08Rik: single-cell sequencing (PMID 30078709)
- Defb47 (defensin beta 47): single-cell sequencing (PMID 30078709)
- Dgkh: single-cell sequencing (PMID 30078709)
- Disp3: reported as Ptchd2; single-cell sequencing (PMID 30078709)
- Dlg5: single-cell sequencing (PMID 30078709)
- Dmd: single-cell sequencing (PMID 30078709)
- Dnph1: single-cell sequencing (PMID 30078709)
- Dok6: single-cell sequencing (PMID 30078709)
- Dok7: single-cell sequencing (PMID 30078709)
- Donson: single-cell sequencing (PMID 30078709)
- Dpysl3: single-cell sequencing (PMID 30078709)
- Dubr: single-cell sequencing (PMID 30078709)
- Dusp11: single-cell sequencing (PMID 30078709)
- Dusp29: single-cell sequencing (PMID 30078709)
- E230016M11Rik: single-cell sequencing (PMID 30078709)
- Ebf4: single-cell sequencing (PMID 30078709)
- Edaradd: single-cell sequencing (PMID 30078709)
- Eef2kmt: single-cell sequencing (PMID 30078709)
- Efcab15: reported as 1700023F06Rik; single-cell sequencing (PMID 30078709)
- Efemp2: single-cell sequencing (PMID 30078709)
- Efna5: single-cell sequencing (PMID 30078709)
- Efnb1: single-cell sequencing (PMID 30078709)
- Efs: single-cell sequencing (PMID 30078709)
- Egfl7 (EGF-like domain 7): single-cell sequencing (PMID 30078709)
- Elovl1: single-cell sequencing (PMID 30078709)
- Elp4: single-cell sequencing (PMID 30078709)
- Eml1: single-cell sequencing (PMID 30078709)
- Eml6: single-cell sequencing (PMID 30078709)
- Epb41: single-cell sequencing (PMID 30078709)
- Epb41l4a: single-cell sequencing (PMID 30078709)
- Epha8 (Eph receptor A8): single-cell sequencing (PMID 30078709)
- Ephb2: single-cell sequencing (PMID 30078709)
- Epn2: single-cell sequencing (PMID 30078709)
- Eps15: single-cell sequencing (PMID 30078709)
- Erc1: single-cell sequencing (PMID 30078709)
- Erlin2: single-cell sequencing (PMID 30078709)
- Ezr: single-cell sequencing (PMID 30078709)
- F11r: single-cell sequencing (PMID 30078709)
- F2r (coagulation factor II thrombin receptor): single-cell sequencing (PMID 30078709)
- Fam117a: single-cell sequencing (PMID 30078709)
- Fam174c: reported as 1600002K03Rik; single-cell sequencing (PMID 30078709)
- Fam178b: single-cell sequencing (PMID 30078709)
- Fam20a (FAM20A, golgi associated secretory pathway pseudokinase): single-cell sequencing (PMID 30078709)
- Fam219b: single-cell sequencing (PMID 30078709)
- Fam227a: single-cell sequencing (PMID 30078709)
- Fam241a: reported as 5730508B09Rik; single-cell sequencing (PMID 30078709)
- Fbln5: single-cell sequencing (PMID 30078709)
- Fbln7: single-cell sequencing (PMID 30078709)
- Fbn2: single-cell sequencing (PMID 30078709)
- Fbxw17: single-cell sequencing (PMID 30078709)
- Fdft1: single-cell sequencing (PMID 30078709)
- Fdxr: single-cell sequencing (PMID 30078709)
- Fes: single-cell sequencing (PMID 30078709)
- Fgd2: single-cell sequencing (PMID 30078709)
- Fgfr3: single-cell sequencing (PMID 30078709)
- Firre: single-cell sequencing (PMID 30078709)
- Flnb: single-cell sequencing (PMID 30078709)
- Flot2: single-cell sequencing (PMID 30078709)
- Flrt3: single-cell sequencing (PMID 30078709)
- Flywch2: single-cell sequencing (PMID 30078709)
- Fmod: single-cell sequencing (PMID 30078709)
- Fnbp1: single-cell sequencing (PMID 30078709)
- Fnbp1l: single-cell sequencing (PMID 30078709)
- Foxj2: single-cell sequencing (PMID 30078709)
- Fpgt: single-cell sequencing (PMID 30078709)
- Frat1: single-cell sequencing (PMID 30078709)
- Frmd8 (FERM domain containing 8): single-cell sequencing (PMID 30078709)
- Fstl4: single-cell sequencing (PMID 30078709)
- Fstl5: single-cell sequencing (PMID 30078709)
- Fubp3: single-cell sequencing (PMID 30078709)
- Furin: single-cell sequencing (PMID 30078709)
- Fut9: single-cell sequencing (PMID 30078709)
- Fxyd2: single-cell sequencing (PMID 30078709)
- Fxyd6 (FXYD domain-containing ion transport regulator 6): single-cell sequencing (PMID 30078709)
- Gabpa: single-cell sequencing (PMID 30078709)
- Gabrb2 (gamma-aminobutyric acid type A receptor subunit beta 2): single-cell sequencing (PMID 30078709)
- Gabrg2: single-cell sequencing (PMID 30078709)
- Gadd45g: single-cell sequencing (PMID 30078709)
- Galnt5: single-cell sequencing (PMID 30078709)
- Gap43: single-cell sequencing (PMID 30078709)
- Gata2: single-cell sequencing (PMID 30078709)
- Gata3: single-cell sequencing (PMID 30078710)
- Gata3un: single-cell sequencing (PMID 30078709)
- Gfra1: single-cell sequencing (PMID 30078709)
- Gldn: single-cell sequencing (PMID 30078709)
- Gm10578: single-cell sequencing (PMID 30078709)
- Gm16023: single-cell sequencing (PMID 30078709)
- Gm16070: single-cell sequencing (PMID 30078709)
- Gm19522: single-cell sequencing (PMID 30078709)
- Gm5148: single-cell sequencing (PMID 30078709)
- Gm5532: single-cell sequencing (PMID 30078709)
- Gm6498: single-cell sequencing (PMID 30078709)
- Gm6548: single-cell sequencing (PMID 30078709)
- Gmppa: single-cell sequencing (PMID 30078709)
- Gnao1: single-cell sequencing (PMID 30078709)
- Gnb4: single-cell sequencing (PMID 30078709)
- Gng10: single-cell sequencing (PMID 30078709)
- Gng2: single-cell sequencing (PMID 30078709)
- Gpd2: single-cell sequencing (PMID 30078709)
- Gpr149: single-cell sequencing (PMID 30078709)
- Gpr37: single-cell sequencing (PMID 30078709)
- Gpr88 (G-protein coupled receptor 88): single-cell sequencing (PMID 30078709)
- Gprasp2: single-cell sequencing (PMID 30078709)
- Gprasp3 (G protein-coupled receptor associated sorting protein family member 3): single-cell sequencing (PMID 30078709)
- Gprc5c: single-cell sequencing (PMID 30078709)
- Gpsm1: single-cell sequencing (PMID 30078709)
- Gpsm2: single-cell sequencing (PMID 30078709)
- Gpx8: single-cell sequencing (PMID 30078709)
- Greb1l: single-cell sequencing (PMID 30078709)
- Grhl1: single-cell sequencing (PMID 30078709)
- Grik3: single-cell sequencing (PMID 30078709)
- Grin2c: single-cell sequencing (PMID 30078709)
- Grin3a (glutamate receptor ionotropic, NMDA3A): single-cell sequencing (PMID 30078709)
- Gstp1: single-cell sequencing (PMID 30078709)
- Gtf2ird1: single-cell sequencing (PMID 30078709)
- Gtf3a: single-cell sequencing (PMID 30078709)
- Gucy1b1: reported as Gucy1b3; single-cell sequencing (PMID 30078709)
- H2-Aa: single-cell sequencing (PMID 30078709)
- H2-Ab1: single-cell sequencing (PMID 30078709)
- H2-D1: single-cell sequencing (PMID 30078709)
- H2-DMb1: single-cell sequencing (PMID 30078709)
- H2-DMb2: single-cell sequencing (PMID 30078709)
- H2-T11-ps: reported as C920025E04Rik; single-cell sequencing (PMID 30078709)
- Hacd4: single-cell sequencing (PMID 30078709)
- Hamp: single-cell sequencing (PMID 30078709)
- Hey1: single-cell sequencing (PMID 30078709)
- Hmga2-ps1: single-cell sequencing (PMID 30078709)
- Hmgn1: single-cell sequencing (PMID 30078709)
- Hmgn2: single-cell sequencing (PMID 30078709)
- Hmgn3: single-cell sequencing (PMID 30078709)
- Hnrnph3: single-cell sequencing (PMID 30078709)
- Hpca: single-cell sequencing (PMID 30078709)
- Hpcal1: single-cell sequencing (PMID 30078709)
- Hs6st3: single-cell sequencing (PMID 30078709)
- Hspb1: single-cell sequencing (PMID 30078709)
- Htr7 (5-hydroxytryptamine (serotonin) receptor 7): single-cell sequencing (PMID 30078709)
- Hyi: single-cell sequencing (PMID 30078709)
- Ica1l: single-cell sequencing (PMID 30078709)
- Id1: single-cell sequencing (PMID 30078709)
- Id2: single-cell sequencing (PMID 30078709)
- Id3: single-cell sequencing (PMID 30078709)
- Id4: single-cell sequencing (PMID 30078709)
- Igsf1: single-cell sequencing (PMID 30078709)
- Igsf21: single-cell sequencing (PMID 30078709)
- Igsf8: single-cell sequencing (PMID 30078709)
- Igtp: single-cell sequencing (PMID 30078709)
- Iigp1: single-cell sequencing (PMID 30078709)
- Il11ra1: single-cell sequencing (PMID 30078709)
- Il3ra: single-cell sequencing (PMID 30078709)
- Il4ra: single-cell sequencing (PMID 30078709)
- Immp2l: single-cell sequencing (PMID 30078709)
- Irgm2: single-cell sequencing (PMID 30078709)
- Islr: single-cell sequencing (PMID 30078709)
- Itga9: single-cell sequencing (PMID 30078709)
- Itgb1: single-cell sequencing (PMID 30078709)
- Itpk1: single-cell sequencing (PMID 30078709)
- Itsn1: single-cell sequencing (PMID 30078709)
- Izumo4: single-cell sequencing (PMID 30078709)
- Jdp2: single-cell sequencing (PMID 30078709)
- Jph4: single-cell sequencing (PMID 30078709)
- Jpt2: reported as Hn1l; single-cell sequencing (PMID 30078709)
- Kcna6 (potassium voltage-gated channel, shaker-related, subfamily, member 6): single-cell sequencing (PMID 30078709)
- Kcnc4 (potassium voltage gated channel, Shaw-related subfamily, member 4): single-cell sequencing (PMID 30078709)
- Kcnd1: single-cell sequencing (PMID 30078709)
- Kctd12: single-cell sequencing (PMID 30078709)
- Kirrel3: single-cell sequencing (PMID 30078709)
- Kitl: single-cell sequencing (PMID 30078709)
- Klhl5: single-cell sequencing (PMID 30078709)
- L1cam (L1 cell adhesion molecule): single-cell sequencing (PMID 30078709)
- Ldha: single-cell sequencing (PMID 30078709)
- Lims2: single-cell sequencing (PMID 30078709)
- Lin28b: single-cell sequencing (PMID 30078709)
- Lin7a (lin-7 homolog A, crumbs cell polarity complex component): single-cell sequencing (PMID 30078709)
- Lmna: single-cell sequencing (PMID 30078709)
- LOC100862268: single-cell sequencing (PMID 30078709)
- Lpar1: single-cell sequencing (PMID 30078709)
- Lrrc75a: single-cell sequencing (PMID 30078709)
- Lrrtm2 (leucine rich repeat transmembrane neuronal 2): single-cell sequencing (PMID 30078709)
- Lrrtm3: single-cell sequencing (PMID 30078709)
- Lxn: single-cell sequencing (PMID 30078709)
- Ly6h: single-cell sequencing (PMID 30078709)
- Mafb: single-cell sequencing (PMID 30078709, 30078710)
- Magef1: single-cell sequencing (PMID 30078709)
- Magi1: single-cell sequencing (PMID 30078709)
- Maml3: single-cell sequencing (PMID 30078709)
- Man1c1: single-cell sequencing (PMID 30078709)
- Map3k9: single-cell sequencing (PMID 30078709)
- Map7: single-cell sequencing (PMID 30078709)

Cell type: Type II spiral ganglion neuron, Brain
Cell Ontology: CL:0011113
Papers: Sensory Neuron Diversity in the Inner Ear Is Shaped by Activity. Cell 2018 (PMID 30078709) | Hair Cell Mechanotransduction Regulates Spontaneous Activity and Spiral Ganglion Subtype Specification in the Auditory System. Cell 2018 (PMID 30078710)
